Organism: Bos taurus
Source: Gene Ontology annotations
Aspect: biological process
Evidence codes: IEA electronic annotation

Genes annotated directly: involved in, IEA (4):
GTSF1, PIWIL1, PIWIL2, CNOT7

GO term: piRNA-mediated gene silencing by mRNA destabilization
A cytoplasmic post-transcriptional gene silencing pathway in which piRNAs direct the cleavage of target mRNAs. The target mRNA, often transcribed from a transposable element, is destabilized by the activity of a PIWI class endonuclease within the piRNA-induced silencing complex. This may also be accompanied by mRNA deadenylation and decapping.
Identifier: GO:0140991
Parent terms: is a regulatory ncRNA-mediated post-transcriptional gene silencing; is a mRNA destabilization
